Organism: Homo sapiens
Source: Enrichr library Rare Diseases AutoRIF ARCHS4 Predictions
Set type: genes associated with a disease
Resource: https://amp.pharm.mssm.edu/geneshot/

Genes (200):
AACS AARD AC005281.1 AC012454.4 AC019109.1 AC110926.4 AC156455.2 ACTG1P9 ADGRD2 AK7 AKR7L ANKS4B AP006285.1 AP006285.2 AP1S3 AP4S1 AP5S1 ATP1A4 ATP8B3 BCAS4 BCL2L14 BCL2L15 BFSP1 BICDL2 BNIP3P28
BNIP3P37 C10orf67 C15orf40 C1orf167 C2orf81 C2orf92 C4orf36 C5AR2 C6orf141 CA5A CATIP CATSPERG CCDC38 CCDC40 CCL28 CDHR4 CFAP221 CFAP74 CFAP97D1 CHST6 CIBAR1P2 CIMIP5 CMB9-22P13.1 COX18 COX6B2
CRX CTC-281F24.3 CTC-543D15.1 CTD-2521M24.4 CTD-2547L16.3 CYB5D2 CYP27C1 DNAAF6 DNAH7 EFCAB12 EFCAB6 EFHC1 ERN2 FAAP24 FAM221A FAM227A FAM74A4 FBXO27 FOXL2NB FUT1 FUT2 FUT6 GABPB2 GATD1 GEMIN6
GGT6 GTF2IRD2 HCAR1 HES2 ICA1L IDO2 IFT22 IHO1 INAVA IQANK1 IZUMO2 KCNG4 KIAA2012 KIR3DX1 LRTOMT MANSC1 MCF2L2 MDS2 MOGAT3 MORN3 MPHOSPH8 MPLKIP MS4A10 MTND4P30 MYCBPAP
NCMAP NEK5 NMNAT1 NOS1 NPFFR1 NUGGC ODAPH OLA1P2 OLA1P3 OPA3 OPRD1 OR13I1P OR7D2 PARP15 PDE6A PDZD7 PKD1L2 PLPP2 PPP5D1P RAB29 RDH13 RNPEPL1 RP11-153I24.5 RP11-15G8.1 RP11-266I3.1
RP11-286N22.8 RP11-2I17.1 RP11-307A17.2 RP11-347C12.3 RP11-583F2.1 RP11-687F6.4 RP11-74M13.4 RP11-805L22.2 RP11-809N15.3 RP5-1000K24.2 RP5-1198O20.5 RPL27AP RPS6KA5 SAG SANBR SCIN SH2D3A SLC14A2 SLC15A1 SLC19A4P SLC35E3 SLC68A1 SLC6A20 SLC7A9 SLIRP-OT1
SMAGP SMIM31 SNRNP35 SPAAR SPATA17 SPATA6L SPIRE2 SPRED3 STAP2 STMND1 STPG1 SUMF1 TBX6 TCF23 TCTN1 TLCD2 TMC4 TMEM105 TMEM134 TMEM213 TMEM236 TMEM52B TMPRSS11BNL TOGARAM2 TRIM73
TRMT10B TRPM6 TSLIG3C UEVLD USHBP1 VENTXP4 WDR93 WTIP YWHAQP5 ZBTB8A ZBTB8B ZNF382 ZNF396 ZNF487 ZNF506 ZNF554 ZNF570 ZNF665 ZNF674 ZNF70 ZNF713 ZNF716 ZNF774 ZNF793 ZNF99

Gene list: Nathalie syndrome
